Organism: Xenopus laevis
Source: Alliance of Genome Resources disease annotations
Evidence codes: IEA electronic annotation

Associated genes (1):
- egf.L (epidermal growth factor L homeolog): implicated via orthology, IEA based on EGF (Hsa)

Further genes annotated to more specific terms (10):
cldn16.S, cldn19.L, cldn19.S, cnnm2.L, cnnm2.S, fxyd2.L, fxyd2.S, rragd.L, rragd.S, trpm6.L

Disease: primary hypomagnesemia
A metal metabolism disorder characterized by very low serum magnesium levels often with secondary hypocalcemia with onset typically in the first months of life.
Identifier: DOID:0060879
Synonyms: familial hypomagnesemia with hypercalciuria and nephrocalcinosis; HOMG; magnesium deficiencies; magnesium deficiency; primary familial hypomagnesemia
Parent terms: is a nutritional deficiency disease; is a metal metabolism disorder
Child terms with annotated genes: renal hypomagnesemia 3 (1); renal hypomagnesemia 5 with ocular involvement (2); renal hypomagnesemia 4 (1); intestinal hypomagnesemia 1 (1); renal hypomagnesemia 6 (2); renal hypomagnesemia 2 (2); renal hypomagnesemia 7, with or without dilated cardiomyopathy (2)
